Phenotype: autophagy: abnormal
Species: Saccharomyces cerevisiae S288C
Database: Saccharomyces Genome Database phenotype annotations
Description: The delivery and degradation of autophagy markers to the vacuole via the autophagic pathway.

Genes whose perturbation gives this phenotype (13):
- ATG15 (triglyceride lipase ATG15): reduction of function, classical genetics, nitrogen starvation, autophagosomes accumulate during nitrogen starvation even in the absence of PMSF PMID:8663607; null, classical genetics, nitrogen starvation, autophagosomes accumulate during nitrogen starvation even in the absence of PMSF PMID:11566994
- ATG17 (protein kinase regulatory subunit ATG17): null, classical genetics, nitrogen starvation, pep4 null vps4 null mutant background, fewer and smaller autophagosomes observed than in wild type PMID:15901835
- ATG22 (Atg22p): reduction of function, classical genetics, nitrogen starvation, autophagosomes accumulate during nitrogen starvation even in the absence of PMSF PMID:8663607; null, classical genetics, nitrogen starvation, autophagosomes accumulate during nitrogen starvation even in the absence of PMSF PMID:11058089
- ATG27 (Atg27p): null, classical genetics PMID:17135291
- ATG9 (autophagy protein ATG9): reduction of function, classical genetics, compromised symmetrical distribution of phospholipids in autophagosome membranes PMID:33439214
- DHH1 (DExD/H-box ATP-dependent RNA helicase DHH1): null, classical genetics, nitrogen starvation, increased autophagy activity after short-term nitrogen starvation (GFP-Atg8 processing), but with pr PMID:30973873
- PEP4 (proteinase A): null, classical genetics PMID:15016820
- URE2 (glutathione peroxidase): null, classical genetics, nutrient-rich medium, autophagy assayed by delivery of cytoplasmic Pho8p to vacuole; autophagy occurs under non-starvation PMID:11096087
- VAM3 (SNAP receptor VAM3): conditional, classical genetics, elevated temperature (37°C) PMID:15016820
- VPS4 (AAA family ATPase VPS4): gain of function, classical genetics, autophagy induced in rich medium PMID:9431454
- VPS51 (Vps51p): null, classical genetics, nitrogen starvation | elevated temperature (37°C), autophagosomes smaller than wt accumulate although total number is unchanged; in a conditional vam3  PMID:12446664
- VPS52 (Vps52p): null, classical genetics, nitrogen starvation | elevated temperature (37°C), autophagosomes smaller than wt accumulate although total number is unchanged; in a conditional vam3  PMID:12446664
- WHI2 (Whi2p): null, classical genetics, whi2-Δ strains profoundly defective for autophagy induction and ﬂux PMID:30295347
